Organism: Mus musculus
Source: TransmiR v3, ChIP-seq

Level 1: binding at a predicted promoter (1):
mmu-mir-101c

Transcription factor: Cd38 (CD38 antigen)
